TCF3 (part 1 of 2)
Homo sapiens, Harmonizome dataset ChEA Transcription Factor Targets

transcription factor 3. This gene encodes a member of the E protein (class I) family of helix-loop-helix transcription factors. E proteins activate transcription by binding to regulatory E-box sequences on target genes as heterodimers or homodimers, and are inhibited by heterodimerization with inhibitor of DNA-binding (class IV) helix-loop-helix proteins. E proteins play a critical role in lymphopoiesis, and the encoded protein is required for B and T lymphocyte development. Deletion of this gene or diminished activity of the encoded protein may play a role in lymphoid malignancies. This gene is also involved in several chromosomal translocations that are associated with lymphoid malignancies including pre-B-cell acute lymphoblastic leukemia (t(1;19), with PBX1), childhood leukemia (t(19;19), with TFPT) and acute leukemia (t(12;19), with ZNF384). Alternatively spliced transcript variants encoding multiple isoforms have been observed for this gene, and a pseudogene of this gene is located on the short arm of chromosome 9. [provided by RefSeq, Sep 2011] (NCBI Entrez Gene Database, 6929)

Link: http://www.ncbi.nlm.nih.gov/gene/6929
Set type: transcription factor
Association: target gene-transcription factor associations from low-throughput or high-throughput transcription factor functional studies
Measurement: association by data aggregation

Genes (3467):
NOS1, SPARCL1, TXLNG, RGS12, KAT7, CD4, GJB4, CSRP1, YTHDF2, SHH, SPRED2, DHDH, COL2A1, CUX2, RIPK1, SLPI, NACC2, SPIN1, NDC1, YBX1, B3GALT6, RASGRP1, CHCHD10, TNRC6B, PLEKHB1,
LRIG3, CENPL, DIS3, HVCN1, NR0B1, TMX4, NECTIN3, BCL2L14, ADAM22, SERTAD4, IFT70A, ZBTB8A, FAM135B, CLDN5, TMEFF1, RAPGEF5, NHSL1, GORASP2, PLAC1, POLR3E, PLA2G4E, DUSP2, ACP7, SLC35D3, REP15,
DDIT3, CCND2, TCF7L2, CCDC177, TP53BP1, TRIM28, PPP3CB, KRTAP5-5, TMEM65, ATF3, CYB5R1, AHDC1, DND1, CMSS1, STRAP, PAX6, CSNK1A1, ACKR4, HDC, CDC14B, SEMA4B, FNIP1, PGLS, DDX3X, TMED2,
ZBTB1, ABCD4, TCF4, CROCC, TMEM79, KLF3, DMTF1, PCNX1, TMEM74, E2F6, PIP4K2A, HOXB8, H3C2, FBXL13, CBX5, SLC31A2, ZBTB18, DZIP1, TXNDC5, BCL7C, SBSN, ADAM1A, TMEM229A, RASSF5, C1QC,
HSP90AB1, H3C1, WDR55, LURAP1L, LEMD2, ARID5B, ARK2N, LHPP, SNX10, LIMS1, CDK5R1, SYNCRIP, SIN3A, ATP6V0A1, KAT2B, SLMAP, MEX3C, TFCP2L1, CD47, GMNC, PLCG1, FLI1, MRGPRE, PRIM2, GSX1,
TCEAL8, SLC16A6, PLIN3, RIC8B, SLC2A13, MBTD1, HDAC1, NOTCH4, SLC7A7, PCDH7, MXD1, MCC, RHPN2, SLC25A12, IARS2, TMEM9B, SNX1, MBTPS2, ITPKA, KIRREL2, MPDZ, OAS2, PAWR, SH3BP4, PGA5,
TRIM44, FREM2, CARD10, TRIB3, DAP, POU3F2, RXRA, PRKCB, EPHA2, RNF224, SESN3, CLCN5, SENP6, PHTF2, RHOA, PSMD5, AUNIP, NHERF1, SLC1A3, STK38L, MIMS2, PROCA1, FZD10, GNG12, ELOVL6,
GPR137, NME4, DOCK8, TSPAN2, MSH2, YES1, MANEA, RPIA, CFAP100, BASP1, CASP1, CC2D1B, LMO4, PTCH1, GSC, SRSF5, SLC39A10, TRIM24, LNX2, TMEM121B, SEC24B, NACA, RFNG, MSGN1, SPP1,
PTMA, CYP4F22, VGLL4, SPIC, SLC34A3, HOXD4, FAM174C, CIDEA, KCNH2, LANCL3, UBE2N, SOX7, C12orf57, MAP2K4, PTPRT, FKBP7, PCSK1N, ARL6IP5, MRPL9, ANXA5, SPTLC2, C3orf70, KCNB1, HSPB8, PCNX4,
CDH1, RPAP3, WNT3, ACLY, LRRC47, WDR37, ASIC4, H2BC7, SLC43A2, PRKG1, TMEM198, NUP153, OR52M1, MTMR3, PRKAR2A, PLCXD1, PRKAB2, SLC4A3, ZFP57, LAMC2, CSTF2, IQCK, EBF3, TMEM218, BCL2A1,
C9orf50, TGFBR3, CISD1, PEG10, LRRC18, MAD2L2, NFASC, SEPHS2, EFNB3, YTHDF1, NCBP3, KCNG3, NR4A1, LETMD1, SNX16, H4C12, SELENOS, NFATC2, C12orf43, NIF3L1, CCDC141, CD2AP, IGF2BP3, GIMAP4, TAF5,
PTP4A1, EIF4ENIF1, DCUN1D3, PEX3, CCNB3, LENG8, GPRC5A, LONP1, OSBP2, PRDX4, DDC, WRNIP1, SLC12A6, HOXC12, GLUL, NUFIP2, DISC1, MS4A10, MCIDAS, LATS2, MID1, PDE1B, TMEM145, HNRNPLL, SMARCD1,
VAPA, ZMYM1, PHF12, CXXC5, ATOSB, PPP1CB, PATZ1, SLC35E2B, ZDHHC20, ANKRD12, CSE1L, LOC102723903, ABHD14A, TNS3, RBL2, DPPA5, PLEKHA3, NR2F2, ZNF326, CAD, TNFRSF12A, DRAM2, UPF1, LUC7L2, ABCA6,
MOGS, ATRAID, CHRNA7, ZCCHC8, LIMA1, PDIA6, FOXE1, PVR, PCBP4, EVL, EFNA4, CSRNP1, MGST3, UBE2V2, CNNM2, APOA2, HOXB3, GALNT1, MAGI1, PIGG, IL23R, RGS9BP, CDX1, SMPDL3B, SMARCD2,
OXLD1, RNF5, NOLC1, SGMS1, CPEB2, FNDC7, IL17RA, TMSB10, TMEM245, HDGFL3, COL18A1, ACSBG2, MEF2D, SLC5A11, UTF1, HOXD13, HMCN1, TCF7, ARL14EPL, HMCES, HBS1L, BCS1L, PGM3, TAF1, MAP3K2,
CACNB2, RNF26, PTPN13, SWT1, ACSS1, PHC1, IGSF11, MECOM, UBE2O, DEDD, XIRP2, THOC1, NRIP1, DDX20, BMP2, ZNF451, CEPT1, CSRNP3, SOBP, WDR47, TPD52, NFAT5, LRR1, NAA50, PRR19,
CLN5, ERO1A, MAP3K6, ZNF12, SSR2, ZSWIM5, C14orf39, STK40, TECTA, ARHGEF26, KLF13, LAMA5, ABTB3, SKIL, TMEM201, TRAF4, SMG5, ATG12, BTF3L4, TPK1, ZBTB49, CHCHD2, NOD1, H2AX, SERPINH1,
ZC3H3, IFRD2, NOTCH1, YBX2, NAV2, CDH4, BHLHE40, LAMC1, FOS, MYBL2, EMC6, COL13A1, SRSF10, SAMM50, CCR7, HGD, HOMER2, SUDS3, P4HA2, GAS1, RUMY1, KIAA0319, FAM120C, KRTAP3-3, DLL1,
ADAMTS6, BMAL1, BHLHE22, XRN2, CXXC4, NEDD4, TCF15, CISD3, CWF19L2, KPNB1, HNRNPH1, NEK5, CADPS, APOF, CCNL2, JAG1, HES3, NOP14, PRKACB, AP3S1, H4C11, NR2F1, NDST1, AKAP1, NALF2,
DEK, PDZRN3, GJB5, LY6G6E, CCHCR1, MGAT4B, FGFR1, ISLR2, RPF2, MAP1B, FN1, CHD7, ELOVL5, CLCF1, SLC6A7, TBC1D10A, AFF4, DDX24, CERKL, ALPL, CLUH, ID1, FRRS1, HOXA5, MED29,
LETM2, AGPAT3, TEC, HDAC7, ANKRD17, PEF1, FGFRL1, FBXL7, UBE2Q2, MATN3, EIF5A2, ARHGAP45, SYF2, UBE2E3, EHMT1, SIRT1, ONECUT2, AFG1L, LEFTY2, PTPN6, KDM3A, SMCR8, IL34, MIGA1, GRHL3,
UBE4A, TLE1, SRARP, ADRM1, BAK1, CDC14A, SLC27A2, SP8, HDGFL1, RPE, NDRG4, SH2D4B, MRPL36, ATG4B, SF1, ZNF385A, SOCS2, ASB8, NCAPG2, RAB23, TIGD2, PPP1R16A, GFER, LLGL1, GAS6,
CFAP206, TENT5B, ZIC1, ANKRD6, SH2B1, VPS26C, AKAP12, SLC43A1, ZNF276, NAA60, TDH, MORC1, MGAT3, KDM2B, FLCN, ACOT7, DDX21, HINFP, MYBL1, LPAR4, SMAD3, RBFOX2, SLC2A12, H2AC21, FAAP20,
MKNK1, PARD3, NFATC3, TUBA4A, CBL, ABLIM1, SNPH, PHLDB1, CSF2RA, ARNT, AMACR, ASPSCR1, CSTF1, HOXB7, NUAK1, SEMA3E, TDRD3, PTPRA, DEFB1, LENG9, RAD51AP1, NT5DC3, EPHX3, RTL6, CMAS,
NR6A1, LDLRAD3, EPB41, PUM2, TCERG1L, SNX13, PKD2, CEP112, TFDP1, DUSP16, NUP50, DNTT, CIPC, B4GALT5, PHF6, RSPO4, RCAN3, ADPGK, UTP14C, DNM1, SCTR, UNCX, SEMA5B, SLC6A9, SOX6,
FKBP1B, GPN1, SNTB1, GNAS, ZFP69, ZNF623, POLR2H, MARVELD1, RPS29, TBX1, LCOR, NKD1, PDHB, GPC5, AQP3, RCL1, H6PD, KCTD3, EVX1, ITGB3, LOX, SLC25A28, C20orf96, ZNF717, CEP120,
KCMF1, TCAF1, H2BC15, UGGT2, IGSF3, ZNF143, CHML, NETO1, STAC, YWHAZ, GALNT10, PLPP6, PIK3R5, PDHA2, FBXL3, RNF139, XKR9, DPP6, AKAP9, GABRP, FKBP4, CLK4, VPS54, ATG101, TTYH1,
TTC9B, CCNI, HK2, FBXW4, PBLD, KLHDC10, GPRC5C, GADD45G, INPPL1, FOXD1, MAVS, ZFR, RBMS2, ITSN2, DHX9, RYBP, VPREB3, CRY1, SGCE, NSG2, RPS6KA3, ZNF367, DMTN, GIGYF2, RALB,
GOLIM4, S1PR2, ETV1, NKX6-2, RBBP5, GABPB2, AEN, SEPSECS, IL23A, PIK3CB, TMBIM1, HHIP, RPS19, LGR4, GJA1, FCHSD2, SLK, HMGA2, XKR4, CRYGD, CRYGC, THAP2, UBAP2L, HGFAC, SLC25A1,
RIGI, ZNF182, COPZ2, HIVEP3, JPH1, P2RY2, TAC4, TMEM168, PEX11A, BMP8A, FBXO36, AHCY, IRAG2, PTBP1, PTPN4, LDLRAD4, ICA1, FYRD1, BAZ2B, POLR1D, SEC24A, ATXN2L, ZSWIM1, PDCD7, FAM3C,
MLLT10, SMAP2, MTHFR, DDX42, CCND3, MRPL51, MIA2, FBXO5, NCS1, VAV2, SPRY4, OTP, MCTP2, ECHDC2, WASF3, UBE2K, DENND2C, PKNOX1, WIPI2, SS18, UTRN, EOGT, DIAPH1, RHOU, ATP6V1C2,
TAAR6, CENPM, GTF2IRD2, NSMAF, B4GALNT1, SORCS3, HYAL1, NUP210, TARS3, LY75, LEF1, SMARCD3, NUDT3, KLF12, TTC24, TPM3, DPEP1, FOXP1, KRT8, EZH1, TTC7A, ELK4, LMBRD2, ABHD17B, SLC4A11,
STX3, CEBPB, PKN1, PTPRZ1, ARID1A, CNGA3, NRXN2, ARL2, CPSF4L, EYA1, KNDC1, SEL1L3, AGAP1, ST3GAL2, NCOR1, SLC25A46, FRZB, NANOS1, PLA2G5, DDX51, UBC, MNX1, MAP7D3, NODAL, NCOA5,
RGS10, HMGCR, ZNF608, ZCCHC9, HARBI1, ENO1, OSBPL6, SLC16A9, ARL13B, ADAMTS18, ATL3, CAPNS1, GNG2, AOC2, GRM4, SLC30A4, CPSF7, DDIT4L, ACAT1, MPP3, ULK2, PCDHGB5, JAM2, SKP2, CD24,
OTUD5, S1PR3, FOXA2, TMEM140, UBA3, RBM14, IFNAR1, RNF208, KCTD2, CDCA3, IL17RD, RSPO1, ANLN, C1orf21, HMGXB3, GTF3A, SNX11, PPDPF, CPNE2, METTL26, CFAP210, INA, DMD, DHRS3, GNG10,
RNF141, FAM174A, LRRC42, PPM1G, CST3, KIF5A, ADAM5, PRR15L, SPIRE1, EXOC8, LDHAL6B, CDKN2A, MDM4, FLRT3, DNAJC3, POFUT4, COL23A1, DDHD1, PHPT1, SLC71A1, SULF2, H1-1, SAV1, COL26A1, JKAMP,
SLC6A20, FUT8, ARMC10, PDE3B, FAM91A1, YEATS2, ATP2B2, ENO4, FMR1, CCDC88C, BDH1, UNG, CCDC3, CENATAC, ZFX, KLHL32, RNMT, DNAAF2, CDSN, NUB1, DNAJC6, NBL1, ALDH1L2, CTTNBP2, CCN1,
SNAI3, PGAP6, MTUS1, SDC4, METTL17, PDPK1, RPTOR, TUSC1, TIMM13, SHISA3, HIVEP1, ZDHHC2, FRMD6, ARMCX1, ACTRT2, CBX1, ATN1, VRK1, TSPAN14, CCBE1, ETS1, SOX21, PTBP2, FHIT, RIPPLY2,
ABTB2, MACROH2A1, FTSJ3, OTOP3, FZD7, MAPK4, KLF11, ADGRG6, ADGRD1, UIMC1, TRIM71, ITSN1, COPS5, EXOSC8, SRD5A3, GATC, HNRNPF, TGM3, PSMB4, PHF13, RAB30, ZNF750, GAD1, TEFM, TFRC,
IL2RG, NLGN3, APBA1, PEX13, SCN2B, PPP2R5E, NECTIN2, LRRC34, SSPOP, PRRC1, ZFAND1, MYL7, MKRN1, ARF1, ZMYND19, ARIH2, BACH1, TNIP3, ZCRB1, LYG1, CCDC71L, HSP90AA1, KIF18A, KLF2, EBF2,
TP53INP2, L3HYPDH, NEK7, PRCC, GRIA3, OLFM1, SLC30A2, ASIC2, NBR1, DPPA3, GBX2, ITGB1, ZXDC, KCNC4, SLC39A14, FABP12, HTRA3, TAAR5, B4GALNT3, ZNF48, COX5B, ATP10D, SFPQ, RASL11B, SLC45A4,
DMKN, ADRB3, RFX2, BST1, SDHAF4, HMGXB4, ZMIZ1, C1orf54, PER2, PLEKHG2, TEAD3, ACKR3, UHRF2, BCLAF3, ASCL2, HECW1, NSD2, DLGAP2, MB21D2, PGGHG, COQ2, ST6GAL1, POPDC3, MICB, HABP4,
IGF1, OR2L2, HIVEP2, ASPM, TMEM108, RPRM, WSB2, AMD1, TNN, SCX, GTF2B, CEP78, PLK3, ESPN, FBXO21, EGLN2, KIF11, TMEM232, PPT1, ITPR2, LOC646862, MTCL3, TTC34, FTL, PDGFA,
SNTA1, IGDCC3, DHRS4, OTUD7A, KLKB1, NREP, NCOR2, MCRS1, TGIF2, ERCC5, DMRT1, TCAM1P, HOXD11, WNT6, SH2B3, ZNF436, TFE3, MYPOP, EPS15, SALL3, RHOBTB3, TBXT, CRMP1, IQGAP1, C6orf62,
ABCC4, DIP2B, FAM110A, PPHLN1, HSDL2, TIMP2, SCN1A, PKIA, RABGAP1L, TGDS, URM1, GIP, CCNL1, C5orf22, SLC25A53, ADGRA2, SLC22A23, C2CD3, CITED4, LMX1A, BRD4, MID2, KLHL2, HEXB, MCUR1,
EBF4, ARHGEF18, MTMR11, UBR7, AOC3, CH25H, C1QTNF5, MED12, SPC24, GRHL2, DAB2IP, LOC101928761, SYT2, AGO1, THTPA, GPC6, FRYL, HS6ST1, PCBD2, UBASH3B, FNBP1, BCL2L1, ZNF428, PTPN11, SLC25A26,
PLSCR1, BRD1, FMN1, ADGRL1, UNC5CL, MYH9, MEOX2, INO80, GCK, KCTD8, ACAA1, PPIL3, CYTH1, PHIP, SERBP1, DST, NFATC2IP, IREB2, KRTDAP, SLC17A9, TGOLN2, POU6F1, ALG13, SCHIP1, GMFB,
SHF, ORMDL3, ZFP64, MEF2A, KLHDC8B, PROX1, ARID3B, NUDT13, RIOX1, UCK2, OTX2, LACTB2, NDUFV2, CDC42EP1, DCC, WWTR1, MUC1, KMO, MRI1, TOMM40L, WRAP53, MYF5, RET, MAK16, MAN2A1,
CITED2, FBXO15, BDNF, DKK1, ZNF384, PELP1, COMMD7, CA5A, TTC39B, FANCC, SCGN, ITGB8, DLX6, UBQLN1, LRRC75B, C1orf210, LACC1, RPL21, GZF1, FOXD4, TRPS1, RBPJ, NKAIN3, AKR1C3, ABHD2,
SCCPDH, TMTC3, TMEM154, DIDO1, TIMP4, RNF38, AJM1, HORMAD2, TNS2, CDC20, ABCG1, KCNJ15, RHOG, PDE1A, HTR1B, EIF3B, BRINP3, IQGAP3, NLRP9, ZNF710, CBLN1, SCAF11, KDM4C, OGT, REST,
MAP7D1, FAM53B, SARS1, SCRT1, RPL3, TMEM125, PLEKHH2, PDGFRB, HCRTR1, HOXA13, TBX4, TBL1XR1, RCE1, SH3RF1, DRAXIN, DIXDC1, IFITM3, KCNK5, BRINP2, MOGAT2, VAT1, KCNN2, ACTC1, GEMIN4, ARSA,
LDHD, GNAT1, KLHDC7A, DHX32, THUMPD3, BTBD3, SYPL1, ADCY9, RNF135, NSUN4, LPIN1, SLC44A3, MAS1, WDR11, TIMD4, DIAPH3, SOAT1, SLC35H1, UHRF1, MYOD1, SMARCAD1, GPX4, PRSS30P, TDG, SLC12A8,
USB1, GRSF1, KLF16, PHLDA2, DRD4, ADRA2C, NAA80, ADIPOR2, ANKRD44, RAB4B, NCK2, KIF2A, TOPORS, TSPAN9, CPNE5, TICRR, ZSCAN5B, VTA1, ZBTB14, CDC42EP3, EIF4A2, PPM1A, C17orf67, TYRO3, TSLIG3A,
NPAS2, KLHL26, HSPA2, ZFP36L2, ARL4A, MMP20, KAT2A, TMOD3, JAKMIP1, HOMER1, ITK, ABHD11, ANKRD10, LRIF1, ELOVL7, CASQ2, XPO6, ICE2, RPL28, CHRNA5, AMMECR1, MAP1LC3A, SLC30A1, MTSS1, BLOC1S3,
SLC35A3, UBL3, NEFL, STRA13, GPR180, SYNDIG1, TTK, SOS1, WTIP, USP48, FBXL12, CDT1, PPA1, DMRTA2, FBXL5, FERRY3, ATP2B1, MIDN, ADAT2, ANK3, ANKLE2, CACNG2, ESX1, CIB2, ZNF579,
TMEM202, HECA, GBA2, SAC3D1, CTDSP2, MRM2, ZNF706, URGCP, SLC19A3, AAMP, MAN1A2, SOWAHB, TGIF1, TRAPPC3, C11orf65, SNAI1, TRIP12, PUM1, PMAIP1, AEBP1, CUL1, NKX2-4, MCF2, OSBPL1A, PKNOX2,
KICS2, PSMB7, VAV3, PLBD1, GPR21, HES6, PDYN, BCAT2, IKZF1, ARHGAP21, SHE, C1orf74, SLC37A1, HYAL2, MZF1, DYNLL1, PAX9, ME2, FICD, CRELD2, TM9SF1, FGR, ANXA6, PRR11, DYDC2,
EPHA4, BPHL, PGCKA1, TDP2, SLC38A4, ZSCAN10, RARG, PEX14, IRS2, SLC2A3, FLT3, NCK1, RTN4, SRGAP3, SRC, ARHGAP33, LRTM2, TMC8, TLCD4, GABRB2, MYC, SELENOO, FRMD5, SGPP2, DGKE,
SLC52A3, COLGALT2, BMI1, PDZD4, MYO1D, TIGD4, ZNF296, TMEM51, ZNF280B, GID4, FAM114A2, IFFO2, RALBP1, ATXN1, HOXA11, SPATS2, NCKAP1, FANCG, IFIH1, CCNE2, HOXA10, POU2F1, LRRC14, TAL2, MGRN1,
KIFC3, DAG1, SIX4, AGPAT2, HACL2, CASP3, SARM1, FOXQ1, SMS, KCNS1, MRPS31, ANXA11, TAX1BP3, NPTX2, SDHB, DDIT4, TAL1, LOC100652824, ATAD1, OLR1, YARS2, FOXC1, PPA2, SIX1, NR4A2,
HOXC4, FUT2, PREP, MINDY3, H4C4, LAPTM4B, IGFN1, PRDM4, TNPO1, KIF21A, TOR3A, FGF10, MPEG1, RAB7A, INPP5D, RAB11FIP5, HS3ST3A1, MESP1, RHEB, ATP6V1A, DACT1, NEUROG2, IER5L, SIRPA, KLRG2,
LHFPL2, PHOSPHO2, SLC1A4, MMP15, TPM4, HOXA1, PRSS50, DUSP1, SELENOT, BRWD1, DENND2B, BCAS2, ABCD3, FCHO2, FGF13, ASAH1, C1orf116, EIF2AK3, RHD, SIDT1, ARCN1, TFAP2A, NASP, GSTA3, FHL3,
PPT2, PAFAH1B3, FZD5, CREB1, LMNA, NOCT, DMC1, USP1, KDM1A, ITGA9, CFAP299, CAMK2B, KIF20B, SLC67A1, DNAJC25, CDC42SE1, TOB2, FSTL1, NRBP1, CACNA1H, CAMK2G, RHOBTB2, ZNF821, AKTIP, SASH1,
TMEM106A, HTRA1, DDIAS, YRDC, ZSCAN2, MAPK14, STAC2, PLA2G2A, OSM, WDR1, FOXD3, SSR1, TRMT1L, CLDN7, KBTBD8, SYT14, RASSF3, CDC25A, OGA, BTLA, N4BP2, TAF4, GNAQ, EIF5, UPRT,
CDC42BPB, DYRK3, PDP1, RAB34, ZNF569, KCNJ5, RBM4, COL8A2, BAHCC1, KDM6B, MGAT5B, SPIRE2, MOAP1, ST6GALNAC2, ADCY2, RTL8C, LDHB, NPR3, UBE2I, PLPP3, ITGB5, KANK1, CDCA7, NAGLU, NANOG,
GID8, PLPP4, LUZP1, SLC25A36, KCNA7, TWF1, MMP11, PAK4, ENOPH1, WNT8A, HLA-DRA, ABHD8, FSCN1, TSPAN32, ABHD17C, CSNK1G3, KLHL9, SIK2, MAP3K8, ELF1, CNNM3, PAN3, HMGB3, B3GNT9, LRRIQ4,
PTPRD, NEFM, PARP12, DLGAP3, NPHS1, H2BC14, MRPS23, ACOT1, ZIC2, CTSF, SCAMP1, MDGA1, TXNL4B, SEC16A, AGK, YY1, PLBD2, ESS2, ULK1, LAMB1, KIT, H2AC11, LIPH, ITGA1, DUSP4,
MLLT6, PRRT1, HES1, LRRN2, JUN, NOD2, POU5F1, GGT1, KRT18, FOXG1, TAT, HEG1, SRRM1, CDX4, THSD4, PCDHGC4, WHRN, ASNS, CUL2, TRERF1, ENPP2, ACBD3, AGBL4, FBXO40, BAG1,
KITLG, INO80E, ZNF212, CAPN2, PECAM1, MBD6, CYSRT1, NXPE4, NUTM1, GLRA2, FBXO27, UNC13B, TTN, CDH6, VMAC, ZCCHC7, ITPK1, GATA2, ATXN7L2, PPP3R1, HACE1, TNFAIP3, PRKCI, PCGF1, LBX2,
DET1, A4GALT, POLG, RERG, NDUFS6, PLK5, DNAJC5, BCL11A, UBE3C, RPS6KA4, GFOD1, ZNF496, SUGCT, TTC23, SP1, PLEKHG3, CAST, EXOSC2, ERMP1, KDM3B, MOB3B, SOWAHA, DPAGT1, TBX18, PLIN2
